GO term: magnesium ion homeostasis
Species: Mus musculus
Database: Gene Ontology annotations
Description: Any process involved in the maintenance of an internal steady state of magnesium ions within an organism or cell.
Identifier: GO:0010960
Parent terms: is a monoatomic cation homeostasis; is a inorganic ion homeostasis
Child terms with annotated genes: intracellular magnesium ion homeostasis (6)
Aspect: biological process
Evidence codes: IBA biological aspect of ancestor; IEA electronic annotation; IMP mutant phenotype; ISO sequence orthology; ISS sequence or structural similarity; TAS traceable author statement

Genes annotated directly (12):
- Pthlh (parathyroid hormone-like peptide): involved in, TAS (occurs in serum) PMID:19968565
- Cnnm2 (cyclin M2): acts upstream of or within, ISO | involved in, IEA; IBA
- Ank3 (ankyrin 3, epithelial): involved in, IMP PMID:23903368
- Cnnm4 (cyclin M4): acts upstream of or within, IMP PMID:24339795 | involved in, IEA; IBA
- Cnnm1 (cyclin M1): involved in, IEA; IBA
- Trmt10a (tRNA methyltransferase 10A): acts upstream of or within, IMP PMID:23870131
- Trpm7 (transient receptor potential cation channel, subfamily M, member 7): involved in, IEA; ISO
- Pth (parathyroid hormone): involved in, IMP (occurs in serum) PMID:19968565
- Mtss1 (MTSS I-BAR domain containing 1): acts upstream of or within, IMP PMID:21406566
- Kcna1 (potassium voltage-gated channel, shaker-related subfamily, member 1): involved in, ISS; IEA; ISO
- Cnnm3 (cyclin M3): involved in, IEA; IBA
- Enpp1 (ectonucleotide pyrophosphatase/phosphodiesterase 1): involved in, IMP PMID:28402956

Further genes annotated to more specific terms (5):
- Tmem94 (transmembrane protein 94)
- Xk (X-linked Kx blood group antigen, Kell and VPS13A binding protein)
- Slc41a1 (solute carrier family 41, member 1)
- Kel (Kell metallo-endopeptidase)
- Edn3 (endothelin 3)
